Gene-disease associations from all sources, text mining included, DisGeNET
Organism: Homo sapiens
Each line gives the genes, then the name.

CENPJ -> Type III lissencephaly
APOE -> Type IV atherosclerotic lesion
TCN2, LYZ, RAG2, IL22 -> Typhlitis
IL10, IFNG, RAG2 -> Typhlocolitis
GABRG2, KCNMB3, BHLHE23 -> Typical absence seizures
TYK2, IL6 -> Tyrosine Kinase 2 Deficiency
PRODH, MYEOV, ASPG, LINC01592 -> Tyrosine measurement
HPD, FAH, TAT, HPPD -> Tyrosinemia, Type III
GALE, GALK1, GALT -> UDPglucose 4-epimerase deficiency disease
UGT1A1 -> UGT1A1 gene polymorphism
COL6A1, COL6A2, COL6A3 -> ULLRICH CONGENITAL MUSCULAR DYSTROPHY 1, AUTOSOMAL DOMINANT
COL12A1 -> ULLRICH CONGENITAL MUSCULAR DYSTROPHY 2
TFEB, UNC13D -> UNC13D Deficiency
PADI3 -> UNCOMBABLE HAIR SYNDROME 1
TCHH -> UNCOMBABLE HAIR SYNDROME 3
TPH2 -> UNIPOLAR DEPRESSION, SUSCEPTIBILITY TO
ABCG2 -> URIC ACID CONCENTRATION, SERUM, QUANTITATIVE TRAIT LOCUS 1
SLC2A9 -> URIC ACID CONCENTRATION, SERUM, QUANTITATIVE TRAIT LOCUS 2
SLC17A3 -> URIC ACID CONCENTRATION, SERUM, QUANTITATIVE TRAIT LOCUS 4
LRIG2 -> UROFACIAL SYNDROME 2
FHL1 -> URUGUAY FACIOCARDIOMUSCULOSKELETAL SYNDROME
CDH23 -> USH1D/F, CDH23/PCDH15, DIGENIC
MYO7A, USH1C, CDH23, PCDH15, USH1G -> USHER SYNDROME, TYPE I, FRENCH VARIETY, FORMERLY
MYO7A, USH1C, CDH23, PCDH15, USH1G -> USHER SYNDROME, TYPE IA, FORMERLY
USH1C, NUCB2, CLRN1 -> USHER SYNDROME, TYPE IC
CDH23 -> USHER SYNDROME, TYPE ID/F, CDH23/PCDH15, DIGENIC
CDH23, PCDH15, CDH23-AS1 -> USHER SYNDROME, TYPE ID/F, DIGENIC
USH1G, OTOP2, IL36RN -> USHER SYNDROME, TYPE IG
USH2A, PDZD7, CDH23, ADGRV1 -> USHER SYNDROME, TYPE IIA
SLC4A7, ADGRV1 -> USHER SYNDROME, TYPE IIB, FORMERLY
SLC4A7, ADGRV1 -> USHER SYNDROME, TYPE IIC, GPR98/PDZD7 DIGENIC
HARS1, HARS2 -> USHER SYNDROME, TYPE IIIB
CIB2 -> USHER SYNDROME, TYPE IJ
ARSG -> USHER SYNDROME, TYPE IV
MC1R -> UV-INDUCED SKIN DAMAGE, SUSCEPTIBILITY TO
ERCC6 -> UV-SENSITIVE SYNDROME 1
ERCC8 -> UV-SENSITIVE SYNDROME 2
UVSSA -> UV-SENSITIVE SYNDROME 3
HNRNPA1, HNRNPA2B1, VCP -> Ubiquitin-positive cerebral inclusion bodies
GATA6, MMP21, FGF10, FGFR2 -> Uhl anomaly
